Organism: Homo sapiens
Source: Rat Genome Database disease ontology annotations
Evidence codes: EXP inferred from experiment; IAGP association of genotype and phenotype

Genes annotated directly (3):
- IFNG (interferon gamma): EXP from CTD; IAGP from OMIM
- TSC2 (TSC complex subunit 2): EXP from CTD PMID:10732801; IAGP from ClinVar; IAGP from OMIM; 77 more
- VHL (von Hippel-Lindau tumor suppressor): IAGP from ClinVar PMID:17024664

Disease: tuberous sclerosis 2
A tuberous sclerosis that is characterized by hamartomas in multiple organ systems and has material basis in autosomal dominant inheritance of heterozygous mutation in the TSC2 gene, which encodes tuberin, on chromosome 16p13.
Identifier: DOID:0080325
Synonyms: TSC2
Parent terms: is a tuberous sclerosis
